# vesicle coating

Organism: Homo sapiens
Source: Harmonizome dataset GO Biological Process Annotations 2023
Set type: biological process
Association: gene-biological process associations from curated gene annotations
Measurement: association by literature curation

A protein coat is added to the vesicle to form the proper shape of the vesicle and to target the vesicle for transport to its destination. (Gene Ontology, GO_0006901)

Genes (29):
AP3B2, AP3D1, AP3M2, AP3S1, AP3S2, CSNK1D, CUL3, KLHL12, PDCD6, PEF1, PPP6C, PREB, TMED10, TMED2, TRAPPC1, TRAPPC10, TRAPPC11, TRAPPC12, TRAPPC13, TRAPPC2, TRAPPC2B, TRAPPC2L, TRAPPC3, TRAPPC4, TRAPPC5,
TRAPPC6A, TRAPPC6B, TRAPPC8, TRAPPC9

Link: http://amigo.geneontology.org/amigo/term/GO_0006901
